Organism: Candida parapsilosis CDC317
Source: Gene Ontology annotations
Aspect: molecular function
Evidence codes: IEA electronic annotation

Genes annotated directly (3):
- HMI1: enables, IEA
- RAD3: enables, IEA
- CPAR2_405610: enables, IEA

Further genes annotated to more specific terms (6):
PIF1, MPH1, DNA2, CDC54, MCM6, CDC47

GO term: DNA helicase activity
Unwinding of a DNA helix, driven by ATP hydrolysis.
Identifier: GO:0003678
Synonyms: ATP-dependent DNA helicase activity
Parent terms: is a helicase activity; is a ATP-dependent activity, acting on DNA
Child terms with annotated genes: four-way junction helicase activity (1); single-stranded DNA helicase activity (5); 3'-5' DNA helicase activity (3); 5'-3' DNA helicase activity (1)
